Transcription factor: sdz-12 (Zinc finger protein sdz-12)
Species: Caenorhabditis elegans
Database: TFLink, small- and large-scale evidence

Targets (3):
tasp-1, rpl-3, rpl-15
